transcription by RNA polymerase III
Homo sapiens, Harmonizome dataset GO Biological Process Annotations 2025

Link: http://amigo.geneontology.org/amigo/term/GO:0006383
Set type: biological process
Association: gene-biological process associations from curated gene annotations
Measurement: association by literature curation

Genes (34):
- BRF1 (BRF1 general transcription factor IIIB subunit)
- CRCP (CGRP receptor component)
- ELL (elongation factor for RNA polymerase II)
- GTF3A (general transcription factor IIIA)
- GTF3C1 (general transcription factor IIIC subunit 1)
- GTF3C2 (general transcription factor IIIC subunit 2)
- GTF3C3 (general transcription factor IIIC subunit 3)
- GTF3C4 (general transcription factor IIIC subunit 4)
- GTF3C5 (general transcription factor IIIC subunit 5)
- GTF3C6 (general transcription factor IIIC subunit 6)
- ICE1 (interactor of little elongation complex ELL subunit 1)
- ICE2 (interactor of little elongation complex ELL subunit 2)
- IVNS1ABP (influenza virus NS1A binding protein)
- POLR1D (RNA polymerase I and III subunit D)
- POLR2E (RNA polymerase II, I and III subunit E)
- POLR2F (RNA polymerase II, I and III subunit F)
- POLR2K (RNA polymerase II, I and III subunit K)
- POLR2L (RNA polymerase II, I and III subunit L)
- POLR3A (RNA polymerase III subunit A)
- POLR3B (RNA polymerase III subunit B)
- POLR3D (RNA polymerase III subunit D)
- POLR3G (RNA polymerase III subunit G)
- POLR3GL (RNA polymerase III subunit GL)
- POLR3H (RNA polymerase III subunit H)
- POLR3K (RNA polymerase III subunit K)
- RO60 (Ro60, Y RNA binding protein)
- SNAPC1 (small nuclear RNA activating complex polypeptide 1)
- SNAPC2 (small nuclear RNA activating complex polypeptide 2)
- SNAPC3 (small nuclear RNA activating complex polypeptide 3)
- SNAPC4 (small nuclear RNA activating complex polypeptide 4)
- SNAPC5 (small nuclear RNA activating complex polypeptide 5)
- TBP (TATA-box binding protein)
- ZC3H8 (zinc finger CCCH-type containing 8)
- ZNF345 (zinc finger protein 345)
